GO term: phospholipid binding
Species: Schizosaccharomyces pombe
Database: Gene Ontology annotations
Description: Binding to a phospholipid, a class of lipids containing phosphoric acid as a mono- or diester.
Identifier: GO:0005543
Parent terms: is a lipid binding
Child terms with annotated genes: phosphatidylserine binding (5); 1-phosphatidylinositol binding (2); phosphatidylethanolamine binding (1); phosphatidylcholine binding (1); phosphatidic acid binding (3); phosphatidylglycerol binding (2); phosphatidylinositol phosphate binding (43)
Aspect: molecular function
Evidence codes: EXP inferred from experiment; IBA biological aspect of ancestor; IDA direct assay; IEA electronic annotation; ISM sequence model; ISO sequence orthology; ISS sequence or structural similarity

Genes annotated directly (11):
- cdc15 (F-BAR domain protein Cdc15): enables, IDA (occurs in medial membrane band) PMID:26702831; IBA; IEA
- cnt5 (centaurin Cnt5): enables, IDA PMID:19076239
- end4 (clathrin adaptor End4): enables, IEA
- fic1 (contractile ring-membrane anchor Fic1): enables, ISO
- imp2 (F-BAR domain protein Imp2): enables, EXP PMID:34402513; IBA; IEA
- its3 (1-phosphatidylinositol-4-phosphate 5-kinase): enables, IDA PMID:33172987
- num1 (dynein-anchoring factor Num1): enables, IEA
- opy1 (protein opy1): enables, IDA PMID:33172987; IBA
- vps1301 (lipid transfer protein): enables, ISS
- vps1302 (lipid transfer protein): enables, ISS
- yap18 (ENTH/VHS domain protein): enables, IEA

Genes annotated directly: enables, ISM (6):
psd3 pub3 tcb2 tcb3 tcb1 pub1

Genes annotated directly: enables, IBA (5):
ent3, nsp1, gle1, ent1, nup40

Further genes annotated to more specific terms (45):
- spn5 (meiotic septin Spn5)
- mvp1 (sorting nexin Mvp1)
- atg2402 (autophagy associated protein)
- vps36 (ESCRT-II subunit protein VPS36)
- vps17 (retromer complex subunit Vps17)
- spo7 (ArfGEF Spo7)
- snx41 (sorting nexin Snx41)
- atg20 (sorting nexin Atg20)
- osh2 (sterol transfer protein Osh2)
- tam41 (putative protein Tam41)
- pep7 (FYVE tethering component Pep7)
- atg24 (autophagy associated protein Atg24)
- SPOM_SPBC887.12 (P-type ATPase)
- atg8 (autophagy-associated protein Atg8)
- atg1802 (phosphatidylinositol-3,5-bisphosphate binding protein Atg1802)
- exo70 (exocyst complex subunit Exo70)
- pcy1 (cholinephosphate cytidylyltransferase)
- atg2 (autophagy-associated protein Atg2)
- rgf1 (RhoGEF family guanine nucleotide exchange factor Rgf1)
- ksg1 (serine/threonine protein kinase Ksg1)
- pld1 (phospholipase D Pld1)
- snx3 (sorting nexin Snx3)
- sec3 (exocyst complex subunit Sec3)
- rng10 (protein Rng10)
- mid1 (anillin-related medial ring protein Mid1)
- duc1 (protein duc1)
- pom1 (DYRK family cell polarity protein kinase Pom1)
- sin1 (MAP kinase-interacting protein Sin1)
- syt22 (guanyl-nucleotide exchange factor)
- ync13 (Munc family exocytic/endocytic regulator Ync13)
- cdr2 (serine/threonine protein kinase Cdr2)
- shd1 (Sla1 family protein Shd1)
- gpp74 (VPS74p family protein)
- ste7 (meiosis specific arrestin family membrane adaptor Ste7)
- pib1 (ubiquitin-protein ligase E/phosphatidylinositol(3)-phosphate binding protein)
- scs2 (VAP family protein)
- scs22 (VAMP/synaptobrevin-associated protein family protein)
- bqt4 (integral nuclear inner membrane protein Bqt4)
- atg1803 (WD repeat-containing protein Atg1803)
- atg1801 (WD repeat-containing protein Atg1801)
- fab1 (1-phosphatidylinositol-3-phosphate 5-kinase Fab1)
- mid2 (septin ring organizing protein)
- sst4 (ESCRT 0 complex subunit sst4)
- bzz1 (diacylglycerol-binding protein Bzz1)
- spn2 (septin spn2)
